Factor: CG1620 (uncharacterized protein)
Species: Drosophila melanogaster
Database: GTRD 18.06
Method: at least one ChIP-seq meta-cluster of the factor in the promoter, -1000 to +100 bp from the transcription start site

Bound genes (730):
140up, Abi, Ac13E, Ac78C, Acat1, Ada3, Adck1, Adk2, Aef1, Afti, Agps, Alg3, Alh, alien, Alp12, alpha-Cat, alpha-Man-Ib, alphaCOP, amon, Anp, AP-1sigma, app, Aptx, aralar1, ArfGAP3,
Arl1, Arl5, Arp53D, Art3, Asator, AsnS, asRNA:CR11538, asRNA:CR42254, asRNA:CR43257, asRNA:CR45481, asRNA:CR45895, asRNA:CR45928, Atf3, Atg17, Atg18a, Atg2, ATPsynE, aurA, ave, B52, Bap60, barc, bark, bcd, BEAF-32,
Bem46, betaggt-I, bic, blw, Boot, Brca2, Brf, brm, Bub1, Bulli, by, cana, Cbp20, Ccz1, Cdc16, Cdk12, CDK2AP1, Cds, CG10077, CG10098, CG10147, CG10274, CG10366, CG10413, CG10435,
CG10467, CG10555, CG10600, CG10602, CG10628, CG10898, CG10947, CG11170, CG11180, CG11247, CG11309, CG11357, CG1142, CG11456, CG11583, CG11597, CG11857, CG12093, CG12096, CG12118, CG12194, CG1227, CG12299, CG12316, CG12321,
CG12929, CG13016, CG13018, CG13085, CG1316, CG13295, CG13339, CG13392, CG13501, CG13531, CG1354, CG13631, CG13671, CG13689, CG13807, CG13850, CG13896, CG13919, CG13921, CG13970, CG14100, CG14434, CG14610, CG14762, CG15027,
CG15120, CG1523, CG15237, CG15390, CG15529, CG15747, CG1602, CG1635, CG1647, CG1662, CG16762, CG16974, CG17221, CG17574, CG17726, CG1785, CG1792, CG17982, CG1812, CG18507, CG18622, CG18661, CG2004, CG2126, CG2258,
CG2608, CG2656, CG2698, CG2712, CG2921, CG2930, CG2993, CG3009, CG3038, CG3085, CG31145, CG31174, CG31431, CG31510, CG31550, CG3165, CG31789, CG31875, CG31886, CG31957, CG32066, CG32100, CG32115, CG32176, CG32243,
CG32264, CG32452, CG3253, CG32590, CG32767, CG3281, CG33169, CG33170, CG33331, CG33332, CG33695, CG3376, CG34126, CG34345, CG3437, CG3552, CG3587, CG3609, CG3698, CG3857, CG3902, CG4049, CG4101, CG42245, CG42260,
CG42360, CG42361, CG42379, CG42380, CG42381, CG42542, CG42637, CG42788, CG43658, CG4408, CG4496, CG4497, CG4586, CG4612, CG4658, CG4707, CG4743, CG4860, CG4887, CG5098, CG5114, CG5131, CG5180, CG5292, CG5335,
CG5439, CG5611, CG5757, CG5805, CG5815, CG5846, CG5946, CG6006, CG6204, CG6330, CG6428, CG6550, CG6610, CG6833, CG6966, CG7148, CG7183, CG7218, CG7328, CG7369, CG7379, CG7386, CG7394, CG7484, CG7536,
CG7632, CG7694, CG7737, CG7739, CG7745, CG7768, CG7849, CG7943, CG7988, CG8003, CG8079, CG8132, CG8188, CG8320, CG8490, CG8841, CG8892, CG8908, CG9004, CG9399, CG9641, CG9662, CG9727, CG9948, Charon,
chb, Chchd2, Chd1, Chro, Ciao1, Claspin, cm, cmet, Cnep1r2, cnir, Cnx99A, cold, conv, Coq3, Coq4, CR15345, cry, Csl4, CSN3, Ctl2, Cyp6u1, D19A, Dbct, Dci, dco,
DCP2, DEF8, Df31, DhpD, Dic1, Doa, Dp, DPCoAC, Dph4, Dpit47, dsd, Dtwd2, DUBAI, dup, Dus2, Dus3, dx, E(z), east, Edem2, eEF1alpha1, eEF1gamma, eIF1, eIF2Bbeta, eIF6,
elav, elgi, Elp6, Elys, EMC6, Eno, Ent2, Eogt, Epg5, ERR, Ets96B, faf, FAM21, Fancm, Fas2, FASN1, fax, FBgn0001974, FBgn0026370, FBgn0033356, FBgn0036999, FBgn0052226, FBgn0053199, FBgn0260441, Fbxl4,
Fib, Fim, Fkbp14, fkh, fl(2)d, Flad2, fliI, Flo2, Fpps, fray, frc, Fsn, FucTB, G9a, Gapdh2, garz, gb, Gcn5, GCS2beta, gfzf, Ggamma1, GIIIspla2, GILT2, GlcAT-S, GlcT,
GluProRS, Glyp, Gmap, goe, Gpdh1, Grx5, Gs2, gwl, Gyc76C, hebe, HERC2, Herp, Hexo2, Hmg-2, HmgZ, Hpf1, hpo, hppy, HPS1, Hr96, Hrb87F, Hrd3, Hsc70-4, Hsp27, Hsp60A,
htk, Idh3g, Ino80, InR, IntS10, IntS11, IntS4, IntS6, Ipk2, Ire1, jigr1, jp, Jwa, Klp10A, Kmn2, Kpc1, Krn, l(1)G0320, l(2)gd1, l(2)k09848, l(3)04053, l(3)73Ah, l(3)L1231, l(3)psg2, lace,
Lap1, larp, Larp7, Liprin-beta, lncRNA:CR31044, lncRNA:CR31840, lncRNA:CR43126, lncRNA:CR44092, lncRNA:CR44619, lncRNA:CR44651, lncRNA:CR44723, lncRNA:CR44814, lncRNA:CR44895, lncRNA:CR45650, lncRNA:CR45660, lncRNA:CR45954, loj, Lon, Lpin, lqfR, lute, Mal-A5, mask, Mau2, MCTS1,
Mec2, MED16, MED17, MED30, MED6, MEP-1, MESR4, Mfe2, MFS10, mir-2493, mir-4981, Mkk4, mlt, Mnat9, Mob2, Moe, moody, Mppe, MrgBP, Mrm2, mRpL23, mRpL24, mRpL41, mRpS10, msn,
Msp300, Msr-110, Mtap, mtd, Mtl, mtSSB, mus301, Mvb12, mxc, Myd88, MYPT-75D, Naa80, Nacalpha, NaCP60E, NC2alpha, ND-SGDH, Ndf, Ndfip, nebu, Nepl19, Nepl20, Nin, ninaG, Nopp140, nrv1,
nrv2, ntc, Nup160, Nup37, Nup58, orb, out, oxt, p24-1, P5CDh1, papi, PAPLA1, par-6, Pax, Pbp95, PCNA2, pdgy, Pdhb, Pdp, pds5, Pdss2, PDZ-GEF, peng, Pex11ab, Pgm2a,
PGS1, ph-p, phr6-4, Phs, PIG-A, PIG-F, PIG-G, PIG-M, pins, pippin, pix, Pkc98E, Pld3, plu, plx, PolI, polo, Polr2B, Polr2F, Polr2H, Ppcs, prod, Prx2, Ptpa, Ptpmeg2,
PTPMT1, px, r2d2, Rab18, Rab23, Rab39, RabGGTa, Ranbp21, RapGAP1, Rbf, Rbsn-5, Rcd4, rdgC, Reg-5, Regnase-1, Reph, Reps, Rev1, RhoGAP16F, RhoGAP19D, RhoGAP68F, Rif1, Ripalpha, Rme-8, RNASEK,
Rnp4F, RpL10Ab, RpL12, RpL13A, RpL17, RpL18A, RpL23, RpL23A, RpL26, RpL28, RpL31, RpL32, RpL34b, RpL35, RpL41, RpL7, RpL7A, RpL8, Rpn6, RpS10b, RpS14b, RpS15Aa, RpS18, RpS26, RpS27,
RpS28b, RpS4, RpS5a, RpS7, Rrp40, Rrp6, Rsbp15, Rtel1, rux, SAK, Sas-4, scaRNA:MeU5-C46, scat, SCCRO4, sds22, Sec61beta, Serinc, Sesn, Setd3, Setx, Sfmbt, Sfp26Ad, sgll, shop, Sk2,
skd, sktl, SLIRP2, sloth1, sloth2, Slu7, SMC6, smg, snoRNA:229, snoRNA:Me28S-A774a, snoRNA:Me28S-A774b, snoRNA:Me28S-A982a, snoRNA:Me28S-G3255a, snoRNA:Me28S-U2134a, snoRNA:Me28S-U2134b, snoRNA:Or-aca5, snoRNA:Or-CD11a, snoRNA:Or-CD11b, snoRNA:Or-CD11c, snoRNA:Psi18S-920, snoRNA:Psi28S-1232, snoRNA:Psi28S-2626, snoRNA:Psi28S-2949, snoRNA:Psi28S-3327a, Snx3,
Sod2, sol, SoYb, sp3, Spase22-23, Spec2, Spn88Eb, Spred, Sptz, Srp68, Ssl1, Su(P), su(r), Su(var)2-HP2, su(w[a]), Sur-8, Svil, Syx16, Syx4, Taf8, tamo, Tango2, tank, tefu, Tfb1,
TfIIA-S, THG, Tim17b1, tin, Tina-1, Tmem18, Tob, Toll-7, Tom7, Top1, Traf6, TRAM, Trmt6, tRNA:His-GTG-1-2, tRNA:His-GTG-1-3, Try29F, tsu, tth, TTLL5, ttm50, ttv, tty, Tusp, twf, tzn,
Uba1, Uba2, UbcE2H, Ubr3, Ufsp1, Ugalt, Uhg4, unc-5, Unr, ver, Vha13, Vha16-5, Vha55, Vha68-2, VhaM9.7-c, vig, vig2, Vm34Ca, Vps36, Vps50, wdb, Wdr24, Xe7, yem, yin,
Ype, yps, zf30C, Zfrp8, Zif
